# regulation of skeletal muscle adaptation

Organism: Homo sapiens
Source: Harmonizome dataset GO Biological Process Annotations 2015
Set type: biological process

Any process in which skeletal muscle adapts, with consequent modifications to structural and/or functional phenotypes, in response to a stimulus. Stimuli include contractile activity, loading conditions, substrate supply, and environmental factors. These adaptive events occur in both muscle fibers and associated structures (motoneurons and capillaries), and they involve alterations in regulatory mechanisms, contractile properties and metabolic capacities. (Gene Ontology, GO_0014733)

Genes (6):
CAMK2B, CAMK2G, CMYA5, GTF2I, GTF2IRD1, PPP3CA

Link: http://amigo.geneontology.org/amigo/term/GO:0014733
